GO term: regulation of natural killer cell mediated immunity
Species: Homo sapiens
Database: Gene Ontology annotations
Description: Any process that modulates the frequency, rate, or extent of natural killer cell mediated immunity.
Identifier: GO:0002715
Synonyms: regulation of NK cell mediated immunity
Parent terms: is a regulation of lymphocyte mediated immunity; is a regulation of innate immune response
Regulates: regulates natural killer cell mediated immunity
Child terms with annotated genes: negative regulation of natural killer cell mediated immunity (25); positive regulation of natural killer cell mediated immunity (31); regulation of natural killer cell cytokine production (9); regulation of natural killer cell mediated immune response to tumor cell (10); regulation of natural killer cell mediated cytotoxicity (48)
Aspect: biological process
Evidence codes: IDA direct assay; NAS non-traceable author statement

Genes annotated directly (7):
- HLA-A (major histocompatibility complex, class I, A): involved in, NAS PMID:10843695
- HLA-G (major histocompatibility complex, class I, G): involved in, NAS PMID:15718280
- HLA-F (major histocompatibility complex, class I, F): involved in, NAS PMID:28636952
- HLA-C (major histocompatibility complex, class I, C): involved in, NAS PMID:10429675
- HLA-B (major histocompatibility complex, class I, B): involved in, NAS PMID:9892618
- HLA-E (major histocompatibility complex, class I, E): involved in, IDA PMID:18448674; NAS PMID:35705051
- B2M (beta-2-microglobulin): involved in, NAS PMID:10429675; NAS PMID:10843695; NAS PMID:15718280; NAS PMID:28636952; 2 more

Complexes and other annotated entities (6):
- Classical MHC Ia complex, HLA-B-B2M: involved in, NAS PMID:9892618
- Nonclassical MHC Ib complex, HLA-E-B2M: involved in, NAS PMID:35705051
- Classical MHC Ia complex, HLA-C-B2M: involved in, NAS PMID:10429675
- Classical MHC Ia complex, HLA-A-B2M: involved in, NAS PMID:10843695
- Nonclassical MHC Ib complex, HLA-G-B2M: involved in, NAS PMID:15718280
- Nonclassical MHC Ib complex, HLA-F-B2M: involved in, NAS PMID:28636952

Further genes annotated to more specific terms (47):
- AP1G1 (adaptor related protein complex 1 subunit gamma 1)
- ARRB2 (arrestin beta 2)
- CADM1 (cell adhesion molecule 1)
- CALHM6 (calcium homeostasis modulator family member 6)
- CD160 (CD160 molecule)
- CD226 (CD226 molecule)
- CEACAM1 (CEA cell adhesion molecule 1)
- CLEC12B (C-type lectin domain family 12 member B)
- CLNK (cytokine dependent hematopoietic cell linker)
- CRK (CRK proto-oncogene, adaptor protein)
- CRTAM (cytotoxic and regulatory T cell molecule)
- GRB2 (growth factor receptor bound protein 2)
- HAVCR2 (hepatitis A virus cellular receptor 2)
- IL12A (interleukin 12A)
- IL12B (interleukin 12B)
- IL21 (interleukin 21)
- INPP5D (inositol polyphosphate-5-phosphatase D)
- KIR2DL4 (killer cell immunoglobulin like receptor, two Ig domains and long cytoplasmic tail 4)
- KLRB1 (killer cell lectin like receptor B1)
- KLRC1 (killer cell lectin like receptor C1)
- KLRC2 (killer cell lectin like receptor C2)
- KLRC3 (killer cell lectin like receptor C3)
- KLRC4 (killer cell lectin like receptor C4)
- KLRD1 (killer cell lectin like receptor D1)
- KLRK1 (killer cell lectin like receptor K1)
- LAMP1 (lysosome associated membrane protein 1)
- LEP (leptin)
- LGALS9 (galectin 9)
- LILRB1 (leukocyte immunoglobulin like receptor B1)
- MICA (MHC class I polypeptide-related sequence A)
- NCR1 (natural cytotoxicity triggering receptor 1)
- NCR3 (natural cytotoxicity triggering receptor 3)
- NECTIN2 (nectin cell adhesion molecule 2)
- NECTIN4 (nectin cell adhesion molecule 4)
- PIK3C3 (phosphatidylinositol 3-kinase catalytic subunit type 3)
- PIK3R6 (phosphoinositide-3-kinase regulatory subunit 6)
- PVR (PVR cell adhesion molecule)
- RAET1E (retinoic acid early transcript 1E)
- RAET1G (retinoic acid early transcript 1G)
- RASGRP1 (RAS guanyl releasing protein 1)
- RASGRP4 (RAS guanyl releasing protein 4)
- SERPINB4 (serpin family B member 4)
- SERPINB9 (serpin family B member 9)
- SH2D1B (SH2 domain containing 1B)
- SLAMF6 (SLAM family member 6)
- TGFB1 (transforming growth factor beta 1)
- TIGIT (T cell immunoreceptor with Ig and ITIM domains)
